# dol-P-Man:Man(5)GlcNAc(2)-PP-Dol alpha-1,3-mannosyltransferase activity (GO:0052925)

Organism: Homo sapiens
Source: miEAA, GO Annotations indirect mature

microRNAs (8):
hsa-let-7b-5p, hsa-miR-1-3p, hsa-miR-100-5p, hsa-miR-16-5p, hsa-miR-222-3p, hsa-miR-26b-5p, hsa-miR-7-5p, hsa-miR-98-5p
